arabinose-5-phosphate isomerase activity
Escherichia coli K-12, Gene Ontology annotations

Catalysis of the reaction: D-arabinose 5-phosphate = D-ribulose 5-phosphate + 2 H+.

Identifier: GO:0019146
Parent terms: is a intramolecular oxidoreductase activity, interconverting aldoses and ketoses
Aspect: molecular function
Evidence codes: EXP inferred from experiment; IDA direct assay; IEA electronic annotation

Genes annotated directly (2):
- kdsD (D-arabinose 5-phosphate isomerase KdsD): enables, IDA PMID:12805358; EXP PMID:20039350; IEA
- gutQ (D-arabinose 5-phosphate isomerase GutQ): enables, IDA PMID:16199563; IEA
